Phenotype: Increased level of methylsuccinic acid in urine
Species: Homo sapiens
Database: Human Phenotype Ontology gene annotations
Description: The concentration of methylsuccinic acid in the urine, normalized for urine concentration, is above the upper limit of normal.
Identifier: HP:0410153
Synonyms: Increased level of pyrotartaric acid in urine
Parent terms: is a Elevated urinary dicarboxylic acid level

Genes with this phenotype in their diseases (1):
- ACADS (acyl-CoA dehydrogenase short chain): Short chain acyl-CoA dehydrogenase deficiency (ORPHA:26792, frequent)
